Phenotype: glomerular layer
Species: Danio rerio
Database: ZFIN single-gene phenotypes, by affected structure or process
Description: Multi-tissue structure which is located in between the primary olfactory fiber layer and the external cellular layer of the olfactory bulb. From Neuroanatomy of the Zebrafish Brain.
Identifier: ZFA:0000357
Synonyms: stratum glomerulosum bulbi olfactorii
Parent terms: is a anatomical entity; is a multi-tissue structure; part of olfactory bulb
Child terms with annotated genes: olfactory bulb glomerulus (8); central zone olfactory bulb (1); dorsal zone olfactory bulb (1); medial zone olfactory bulb (2)
Aspect: zebrafish anatomy

Genes whose perturbation gives this phenotype (3):
- emx3 (empty spiracles homeobox 3): (decreased size) WT + MO2-emx3 + MO3-emx3 + MO4-tp53 ZDB-PUB-090807-11
- neurog1 (neurogenin 1): (morphology) neurog1<hi1059Tg/hi1059Tg> ZDB-PUB-111019-15
- anos1a (anosmin 1a): (aplastic) AB + MO2-anos1a ZDB-PUB-090526-33

Further genes annotated to more specific terms (10):
- dlx5a (distal-less homeobox 5a)
- fgfr1a (fibroblast growth factor receptor 1a)
- homer2 (homer scaffold protein 2)
- lrrn1 (leucine rich repeat neuronal 1)
- nrp1a (neuropilin 1a)
- nrp1b (neuropilin 1b)
- pkd2 (polycystic kidney disease 2)
- robo2 (roundabout, axon guidance receptor, homolog 2 (Drosophila))
- si:ch211-170a17.1 (si:ch211-170a17.1)
- st8sia6 (ST8 alpha-N-acetyl-neuraminide alpha-2,8-sialyltransferase 6)
